Organism: Homo sapiens
Source: Enrichr library Virus-Host PPI P-HIPSTer 2020
Set type: human proteins that interact, or are predicted to interact, with a virus or viral protein
Resource: http://phipster.org/

Genes (197):
A2M, A6NCD1, A8MT79, ADGRA3, ALPK2, ALPK3, AP2A1, ARHGEF4, ATM, B2M, BAG3, BOLL, BRCA1, BTN3A2, BTNL10P, BTNL9, C3, CADM2, CADM3, CD1C, CD200R1, CD200R1L, CD4, CD7, CD83,
CD8A, CDH1, CDK2, CEACAM16, CEACAM18, CEACAM21, CLMP, CRLF2, CRTAM, CSNK2A1, CTNNB1, DIAPH1, DTX3, EGFR, ELAVL1, EPHA10, EPHA3, ESR1, EVL, EZR, FASLG, FCER1A, FCGR2B, FCGR2C, FCGR3A,
FCGRT, FCRL1, FCRL2, FCRLA, FGFRL1, FLNA, FLNB, FLNC, FMNL1, FN1, FNDC7, GPA33, GRB2, GSK3B, HEPACAM, HLA-A, HLA-B, HLA-C, HLA-DMA, HLA-DMB, HLA-DOB, HLA-DQB1, HLA-DQB2, HLA-DRA, HLA-DRB1,
HLA-DRB3, HLA-DRB4, HLA-DRB5, HLA-G, HLA-H, HNRNPK, HSPA4, HSPA5, ICOS, ICOSLG, IGF1R, IGFBP7, IGSF11, IGSF5, IGSF8, IL18BP, IL1RAP, IL20RA, IL7R, ITGA4, ITGB1, JAM2, JAM3, KAZALD1, KIR3DS1,
LILRB1, LILRB2, LSAMP, MFAP3, MICA, MPZL1, MPZL2, MPZL3, MSN, MUSK, MYBPHL, NCR3LG1, NECTIN3, NEXN, NRG2, NXPE4, PDCD1LG2, PDE4D, PFAS, POGLUT3, PSG11, PSG2, PSG4, PSG8, PSMD4,
PTCRA, PTGES3, PTPRB, PTPRJ, RAD23B, RAET1G, RAPH1, RBM19, RFPL1, RFPL4A, RFPL4AL1, ROR2, SCN2B, SCN3B, SFN, SIGLEC15, SIGLEC6, SIGLECL1, SIRPB1, SIRPD, SLAMF1, SLAMF6, SMAD3, SRC, SRPK2,
STAT1, STAT3, STAT5A, SUMO2, TAPBP, TAPBPL, TNXA, TP53, TRB, TRBC2, TRDC, TREM2, TREML2, TRGC1, TRGC2, TRGV3, TRIB3, TRIM14, TRIM21, TRIM35, TRIM45, TRIM49, TRIM49D1, TRIM58, TRIM60,
TRIM77, TTN, U2AF1, UBC, UBD, ULBP3, UNC5C, USP19, VARS1, VCAM1, VCPIP1, VSIG1, VSIG8, VSTM4, VSTM5, VTCN1, YWHAB, YWHAE, YWHAG, YWHAH, YWHAQ, YWHAZ

Set: Macacine alphaherpesvirus 1 envelope glycoprotein C (gene: UL44)
